Organism: Homo sapiens
Source: Gene Ontology annotations
Aspect: cellular component
Evidence codes: IBA biological aspect of ancestor; IEA electronic annotation

Genes annotated directly (1):
- WDPCP (WD repeat containing planar cell polarity effector): is active in, IBA | located in, IEA

GO term: axonemal basal plate
Part of the axoneme consisting of a highly electron-dense region at the distal end of the ciliary transition zone within the axonemal lumen at which the axonemal central pair of microtubules is connected to the rest of the axonemal structure.
Identifier: GO:0097541
Synonyms: axoneme basal plate
Parent terms: is a cellular anatomical structure; part of axoneme
